Organism: Rattus norvegicus
Source: Gene Ontology annotations
Aspect: biological process
Evidence codes: IBA biological aspect of ancestor; IEA electronic annotation; ISO sequence orthology

Genes annotated directly (1):
- M1ap (meiosis 1 associated protein): involved in, IBA; IEA; ISO

GO term: male meiosis chromosome separation
The process in which paired chromosomes are physically detached from each other during male meiosis.
Identifier: GO:0051308
Synonyms: chromosome separation during male meiosis; male meiosis chromosome resolution
Parent terms: is a male meiosis chromosome segregation; is a meiotic chromosome separation
